Relations of Homo sapiens CDK14 in curated interaction databases, through Pathway Commons

CDK14 interacts with ACVR1 (BIND/HPRD) [PMID 15761153]; ANLN (BioGRID) [PMID 31586073]; ATF2 (BIND) [PMID 15546613]; BMPR1B (BIND/HPRD) [PMID 15761153]; CAMK1 (IntAct/BioGRID) [PMID 23602568]; CCND3 (IntAct/DIP/BioGRID/HPRD) [PMID 17517622]; CCNT1 (BioGRID) [PMID 36736316]; CCNY (IntAct/BioGRID/HPRD) [PMID 19524571, 24794231, 24824184]; CDK15 (BioGRID) [PMID 33961781]; CDK17 (IntAct/BioGRID) [PMID 26186194, 28514442, 33961781]; CDK5 (IntAct/BioGRID) [PMID 26186194, 28514442, 33961781]; CDKL2 (IntAct/BioGRID) [PMID 28514442]; CDKN1A (IntAct/DIP/BioGRID/HPRD) [PMID 17517622, 23602568, 26186194, 28514442, 33961781]; CDKN1B (BioGRID) [PMID 33961781]; CILK1 (IntAct/BioGRID) [PMID 26186194, 28514442, 33961781]; DDX5 (IntAct) [PMID 23602568]; E2F1 (BIND) [PMID 11799067]; E2F4 (BIND) [PMID 11799067, 15525513, 15782160]; EGLN3 (BioGRID) [PMID 26972000]; ELL3 (IntAct/BioGRID) [PMID 26186194, 28514442, 33961781]; FBXO7 (BioGRID) [PMID 27503909]; FGR (IntAct/BioGRID) [PMID 28514442, 33961781]; FLI1 (BIND) [PMID 15735734]; GCM1 (BIND) [PMID 15864327]; GDE1 (IntAct/BioGRID) [PMID 28514442, 33961781].
CDK14 interacts with H2BC21 (BioGRID) [PMID 35271311]; HEXIM1 (BioGRID) [PMID 29845934]; HNRNPL (BioGRID) [PMID 28611215]; HRAS (BioGRID) [PMID 30639242]; HSP90AA1 (BioGRID) [PMID 22939624]; HSP90AA5P (IntAct/BioGRID) [PMID 26186194, 28514442, 33961781]; HSP90AB1 (IntAct) [PMID 22939624]; IGHA2 (IntAct) [PMID 17353931]; JUN (BIND) [PMID 15546613]; KIF14 (BioGRID) [PMID 31586073]; KIF20A (BioGRID) [PMID 31586073]; KMT2A (BIND) [PMID 15960974]; KRAS (BioGRID) [PMID 30639242, 34079125]; LARP7 (BioGRID) [PMID 29845934]; MIF (BioGRID) [PMID 35271311]; POLR2A (BIND) [PMID 15899964]; PPIB (BioGRID) [PMID 17353931]; RB1 (BioGRID/HPRD) [PMID 17517622, 19524571]; RBL2 (BIND) [PMID 15525513]; RBM14 (IntAct/BioGRID) [PMID 23602568]; RPSA2 (BioGRID) [PMID 33961781]; SEPTIN8 (BioGRID/HPRD) [PMID 12098780]; SIM2 (BIND) [PMID 11782478]; SMURF1 (BIND/HPRD) [PMID 15761153]; SUZ12 (BIND) [PMID 15225548].
CDK14 interacts with TAF1 (BIND) [PMID 15899964]; TGFBR1 (BIND/HPRD) [PMID 15761153]; TOP1 (IntAct/BioGRID) [PMID 23602568]; VIRMA (BioGRID) [PMID 29507755]; YWHAB (IntAct/BioGRID/HPRD) [PMID 16775625, 36931259]; YWHAE (IntAct/BioGRID/HPRD) [PMID 16775625, 36931259]; YWHAG (IntAct/BioGRID) [PMID 28514442, 33961781, 36931259]; YWHAH (IntAct/BioGRID) [PMID 16775625, 28514442, 33961781, 36931259]; YWHAQ (IntAct/BioGRID/HPRD) [PMID 16775625, 36931259]; YWHAZ (IntAct/BioGRID) [PMID 36931259].
CDK14 is in a complex with CCNY (IntAct) [PMID 14681455].